Structure: tail sclerotome
Species: Mus musculus
Database: Alliance of Genome Resources curated wild-type expression
Identifier: EMAPA:31151
Parent terms: is a sclerotome; part of tail somite
Aspect: anatomical structure

Genes expressed here (34):
- Uncx (UNC homeobox): (TS17, RNA in situ) PMID:10556064
- Hymai (hydatidiform mole associated and imprinted transcript): (TS21, RNA in situ) PMID:11448939
- Rarg (retinoic acid receptor, gamma): (TS17, RNA in situ) PMID:2161730
- Fgf12 (fibroblast growth factor 12): (TS22, RNA in situ) PMID:9232594
- Col2a1 (collagen, type II, alpha 1): (TS21, RNA in situ) PMID:8405667
- Plagl1 (pleiomorphic adenoma gene-like 1): (TS21, RNA in situ) PMID:11448939
- Stc1 (stanniocalcin 1): (TS22, immunohistochemistry) PMID:10810309
- Yaf2 (YY1 associated factor 2): (TS16, RNA in situ) PMID:14557078
- Lrrtm4 (leucine rich repeat transmembrane neuronal 4): (TS17, RNA in situ) PMID:16860615; (TS18, RNA in situ) PMID:16860615
- Col1a1 (collagen, type I, alpha 1): (TS20, RNA in situ) PMID:8785585
- Nkx3-2 (NK3 homeobox 2): (TS20, RNA in situ) PMID:10572046
- Tcf15 (transcription factor 15): (TS17, RNA in situ) PMID:10208749
- Nck2 (non-catalytic region of tyrosine kinase adaptor protein 2): (TS17, knock-in reporter) PMID:12808099
- Col1a2 (collagen, type I, alpha 2): (TS20, RNA in situ) PMID:8785585; (TS17, RNA in situ) PMID:8785585
- Mdk (midkine): (TS21, RNA in situ) PMID:1689730
- Fgfr1 (fibroblast growth factor receptor 1): (TS18, RNA in situ) PMID:1321062
- Snai1 (snail family zinc finger 1): (TS20, RNA in situ) PMID:1483390
- Tbx1 (T-box 1): (TS20, RNA in situ) PMID:8853987
- Pdgfra (platelet derived growth factor receptor, alpha polypeptide): (TS21, RNA in situ) PMID:1322269; (TS17, RNA in situ) PMID:1451656; 1 more
- Gtf2ird1 (general transcription factor II I repeat domain-containing 1): (TS20, immunohistochemistry) PMID:12971990
- Foxc1 (forkhead box C1): (TS17, RNA in situ) PMID:10479458
- Foxc2 (forkhead box C2): (TS17, RNA in situ) PMID:10479458
- Pax1 (paired box 1): (TS17, RNA in situ) PMID:15075292; (TS17, RNA in situ) PMID:2453291; 3 more
- Extl1 (exostosin-like glycosyltransferase 1): (TS19, RNA in situ) PMID:10878610
- Dpf3 (double PHD fingers 3): (TS17, RNA in situ) PMID:18765789
- En1 (engrailed 1): (TS22, immunohistochemistry) PMID:19940436
- Cyp26a1 (cytochrome P450, family 26, subfamily a, polypeptide 1): (TS21, RNA in situ) PMID:10354487
- Hoxb7 (homeobox B7): (TS20, RNA in situ) PMID:1983116
- Cited1 (Cbp/p300-interacting transactivator with Glu/Asp-rich carboxy-terminal domain 1): (TS17, RNA in situ) PMID:9533950
- Acvr1 (activin A receptor, type 1): (TS20, RNA in situ) PMID:7577669
- Sema3a (sema domain, immunoglobulin domain (Ig), short basic domain, secreted, (semaphorin) 3A): (TS20, RNA in situ) PMID:8817451
- Nck1 (non-catalytic region of tyrosine kinase adaptor protein 1): (TS17, knock-in reporter) PMID:12808099
- Cyp26b1 (cytochrome P450, family 26, subfamily b, polypeptide 1): (TS20, RNA in situ) PMID:18927155
- Foxf1 (forkhead box F1): (TS17, RNA in situ) PMID:11493558; (TS20, RNA in situ) PMID:11493558
